Organism: Homo sapiens
Source: MSigDB 2026.2.Hs, GO biological process

Members (37):
ABCC8, ACTN3, AKAP6, ATP1A1, ATP1A2, ATP1B1, ATP2A1, ATP2A2, CAMK2D, CARTPT, CHGA, DCANP1, GNAI1, GRK2, GSN, GSTM2, HRC, INS, KBTBD13, KCNJ2, MIR153-1, NEUROG1, NPR3, P2RX4, P2RY1,
PDE4B, PDE4D, PIK3CA, PLN, PRKG1, PVALB, RGS2, SLC8A1, SLN, SOD1, SRI, TIFAB

Gene set: GOBP_RELAXATION_OF_MUSCLE
relaxation of muscle
Exact source: GO:0090075
